Organism: Homo sapiens
Source: miEAA, miRPathDB GO Cellular component mature

microRNAs (11):
hsa-miR-34a-5p, hsa-miR-760, hsa-miR-146a-3p, hsa-miR-8057, hsa-miR-6839-3p, hsa-miR-1276, hsa-miR-6792-5p, hsa-miR-4766-5p, hsa-miR-4507, hsa-miR-6822-3p, hsa-miR-3940-5p

microRNA set: nuclear nucleosome
